Disease: Gilles de la Tourette syndrome
Species: Homo sapiens
Database: DisGeNET, all sources
UMLS: C0040517
Class: Disease or Syndrome

Score 0.3 or more (5):
SLITRK1, HDC, DRD3, CHD2, DRD2

Score 0.1 to 0.3 (12):
- SLC6A3 (solute carrier family 6 member 3)
- MET (MET proto-oncogene, receptor tyrosine kinase)
- COL27A1 (collagen type XXVII alpha 1 chain)
- FLT3 (fms related receptor tyrosine kinase 3)
- FPR3 (formyl peptide receptor 3)
- MGST1 (microsomal glutathione S-transferase 1)
- POU1F1 (POU class 1 homeobox 1)
- NECTIN1 (nectin cell adhesion molecule 1)
- LMO3 (LIM domain only 3)
- ZNF577 (zinc finger protein 577)
- CSMD3 (CUB and Sushi multiple domains 3)
- LINC01122 (long independently transcribed non-coding RNA 1122)

Score below 0.1, mostly text-mined (160):
GTS, IMMP2L, LRP2, TNF, MCF2L, DBH, DRD4, HTR2A, ADD2, BDNF, HTR1A, SLC6A4, TDO2, TYMS, BMAL1, COMT, DNTT, DRD1, GH1, MAOA, VDR, PSD4, CNTNAP2, BTBD9, AADAC,
ACP1, CNR1, HLA-A, HTR2C, HTR3A, IL1B, IL1RN, IL10, SLC1A3, SLC6A2, SMN1, SMN2, TH, XRCC1, SGCE, NRXN1, CHPT1, DHDDS, ADORA1, ADORA2A, PARP1, ADRA1A, ADRA2A, AMELX, APBA2,
C1QBP, CCT6A, CD8A, CD69, CDH2, CDX2, CHAT, CHM, CHRNA4, COL8A1, CSF2, DPP6, DRD5, TOR1A, EEF1A2, CELSR3, ENO2, GPC5, GABPA, GCH1, GDNF, GPT, GRIN2B, GSK3B, GSTP1,
HK1, HLA-DRB1, HMBS, HTR1B, HTR2B, HTR7, IL1A, IL1R1, IL2, CXCL8, IL10RA, IL12B, ING2, JAK2, KCNJ5, LAMC2, LCT, MEIS1, MOG, NFE2L2, PEX13, PKM, MAP2K5, PVALB, SCN2A,
SCN3A, CCL2, SHOX, SLC1A1, SLC12A3, SNCA, SPINT1, ST14, STAT3, TP53, TSC1, TYR, WAS, NR4A3, HTR3B, PDLIM7, OLIG2, OLFM1, PDLIM5, OGA, COBLL1, WWC1, RPGRIP1L, PNKD, SLITRK5,
LHX6, CNTN6, HPGDS, F11R, KCNK9, ROBO4, TESC, TDP1, ASH1L, SLC17A7, SLC4A10, NLGN4X, GRHL3, DLGAP3, NTN4, SLC5A7, ROBO3, ALG9, PARP9, ATAD1, NLRP3, OLIG1, TPH2, LYPD6, CBLN2,
RLS1, ANKK1, HEXD, DYT15, SKOR1, MIR24-1, LHX8, ADHD2, MIR429, AUTS1
